negative regulation of atpase activity
Homo sapiens, Harmonizome dataset GO Biological Process Annotations 2015

Any process that stops or reduces the rate of ATP hydrolysis by an ATPase. (Gene Ontology, GO_0032780)

Link: http://amigo.geneontology.org/amigo/term/GO:0032780
Set type: biological process

Genes (11):
- ATP5IF1 (ATP synthase inhibitory factor subunit 1)
- TNNI3 (troponin I3, cardiac type)
- LTF (lactotransferrin)
- PXK (PX domain containing serine/threonine kinase like)
- PPIF (peptidylprolyl isomerase F)
- TLR9 (toll like receptor 9)
- OXA1L (OXA1L mitochondrial inner membrane insertase)
- PAM16 (presequence translocase associated motor 16)
- PLN (phospholamban)
- TNNT2 (troponin T2, cardiac type)
- ABCA7 (ATP binding cassette subfamily A member 7)
